# TLX1 (T cell leukemia homeobox 1)

Organism: Homo sapiens
Source: ChEA3 tissue library, hematopoietic
Content: genes co-expressed with the factor in samples of this tissue

Co-expressed genes (300):
LBX1, EFNA2, PRL, HS3ST6, TRAJ54, BHLHE23, NDUFB4P8, C1QL1, DUSP9, GPC3, ADAMTS7P3, NKX2-2, OTX2, LINGO1, EEF1A2, DUTP5, C2CD4C, SOX2, AC011530.4, KISS1R, RXFP2, EMILIN3, CBARP, LPL, HOXC13,
NKX6-1, HOXB9, POU5F1, SOX14, XAGE2, GPR25, CAMSAP3, HKDC1, GBX1, SMIM10L2A, MAFA, KIF1A, GOLGA2P7, COL2A1, CCNO, C1QL4, GPC4, ADGRA2, RP11-178C3.8, RP11-1113C11.2, REEP6, PRR32, ART5, TMEM54, PALM3,
SMTNL2, TSPO2, ACKR1, AMY1C, HOXB8, KCNS3, KLHL17, ITPKA, SOX21, GSTM3P1, CACNA2D4, CBS, SLC26A10P, TIMP4, SYPL2, GABRA5, PDZK1IP1, RHBDL3, FAM131C, GPRC5B, PRLR, IRX3, TMEM59L, PEG10, RAC3,
UBE2S, OPLAH, STAR, JAG2, RP11-109L13.5, SHISA3, SAPCD2, PACSIN3, RP3-465N24.5, KCNJ4, GYPB, PLK5, COL9A3, ELOVL2, PTPRU, GDF1, CELSR2, SALL3, TMUB1, ABCA3, PCSK4, RCOR2, MDK, RPL23AP88, GNG13,
NOTUM, VARS1, LONP1, RP11-357K9.2, CYC1, CH17-232I21.1, ASPNAT, VPS37D, GJD3, BOP1, CDC42EP1, OR52A5, FDXR, VAX2, RP11-746P2.3, GBX2, AP1S1, RPL4, AHR, OR6K4P, VWA1, PYCR1, CCDC106, ECI1, ENTPD2,
TOMM40, RPS2, DAZL, CSPG5, CNN2P12, RP11-152F13.10, FOXD3, CERS1, CTXN1, VSTM2L, NALF2, LHX2, ENDOG, NKX3-2, ZNF503, AF277315.13, B4GALNT4, MAPK15, RAX, PRIMA1, SCRIB, GRIN2D, COMTD1, MRPL33, SLC4A2,
GUK1, EIF5A, GRINA, HOXA11, DNASE1L2, DVL1, TSKS, TMEM86B, IFIT1B, YDJC, SLC6A8, LRRC20, SLC4A11, ARHGAP39, BCL2L10, HOXA13, PGAM1, HMGA1P1, ARHGEF25, SH2D5, IQSEC2, EIF4A1P1, UBL4A, PLK1, RP13-77O11.8,
SSX15P, LTBP4, NOC2L, LGALS3, CHCHD10, ST3GAL3, PSMD3, AGT, SPINDOC, PRELID1, SIX5, UBE2SP1, LRFN4, CSTA, ISOC2, UBE2M, PI15, SLC25A1, DYNC2I2, EFNB1, CD276, HCN2, CTC-360G5.8, RP5-878I13.2, FGF10,
RP5-884C9.3, TRAP1, FAM181A, CALM3, TP73, RP11-642E20.3, TRIM9, KRTAP4-12, RP11-421B23.2, SLC1A5, HOXC11, STIP1, CHAC1, OR8C1P, SLC52A2, SLC38A5, OR6C66P, C3orf22, BSG, TMT1B, RNF187, SLC7A3, DAZAP1, RP11-805F19.4, KRT18P50,
EPOP, PKP3, SLC25A51P1, AC015818.6, ESRRA, TMEM198, OR5M7P, RP11-52M17.1, IL31RA, TUBA1C, PAX2, OR2A25, NUTF2P4, OR2N1P, RP11-332E19.1, KRTAP3-2, EYA2, CDRT15P5, NSMF, RP11-348H3.5, OR52S1P, IMMP1LP2, TPRN, HSPD1P21, OR10S1,
CTD-2218K11.3, MRPS5P4, OR11K1P, PLD3, RP3-378P9.1, RP11-521F1.1, CYCTP, HMGN2P18, RBMY2AP, RP11-638D14.1, GCGR, SCARF2, HMGA1, AC005626.3, AGRN, RP11-468N14.5, DNAJC19P3, RBMY2CP, RBMY2DP, HOXD13, SENP3, ELK1, MAGEA9B, TOMM22P2, OR2W5,
RP11-79J24.1, HSD11B2, ZNF598, LIN28AP2, SLC25A10, MTCO3P1, OR8Q1P, NELFB, RP11-566K11.2, PKM, EMD, PPDPF, TNFRSF10B, FZD9, OR5H4P, RP11-583F24.7, B4GALNT1, AC011155.1, FBP2P1, RP11-5P18.10, KLHL41, CR1L, AC016694.2, RP11-332P22.2, CCND2P1
